# small-subunit processome (GO:0032040)

Organism: Homo sapiens
Source: miEAA, GO Annotations indirect mature

microRNAs (455):
hsa-miR-4649-3p, hsa-miR-4716-5p, hsa-miR-4290, hsa-miR-3179, hsa-miR-3190-3p, hsa-miR-17-3p, hsa-miR-499a-5p, hsa-miR-486-5p, hsa-miR-6833-5p, hsa-miR-4690-3p, hsa-miR-6873-5p, hsa-miR-5010-5p, hsa-miR-6720-5p, hsa-miR-424-5p, hsa-miR-8057, hsa-miR-1233-3p, hsa-miR-30a-5p, hsa-miR-4638-5p, hsa-miR-1253, hsa-miR-3176, hsa-miR-23b-3p, hsa-miR-513a-3p, hsa-miR-3163, hsa-miR-4534, hsa-miR-1827,
hsa-miR-221-5p, hsa-miR-6511a-3p, hsa-miR-4510, hsa-miR-6812-3p, hsa-miR-1304-3p, hsa-miR-6795-3p, hsa-miR-3620-3p, hsa-miR-541-3p, hsa-miR-8086, hsa-miR-208a-3p, hsa-miR-744-3p, hsa-miR-92a-2-5p, hsa-miR-1321, hsa-miR-615-3p, hsa-miR-5186, hsa-miR-548bb-3p, hsa-miR-660-3p, hsa-miR-6124, hsa-miR-582-3p, hsa-miR-6833-3p, hsa-miR-4755-5p, hsa-miR-1227-3p, hsa-miR-199a-3p, hsa-miR-6792-3p, hsa-miR-4768-5p,
hsa-miR-580-3p, hsa-let-7c-5p, hsa-miR-4789-3p, hsa-miR-6502-3p, hsa-miR-7-1-3p, hsa-miR-4476, hsa-miR-5006-5p, hsa-miR-520a-5p, hsa-miR-4683, hsa-miR-6722-5p, hsa-miR-7113-3p, hsa-miR-27b-3p, hsa-miR-766-3p, hsa-miR-6876-5p, hsa-miR-493-5p, hsa-miR-497-5p, hsa-miR-496, hsa-miR-3692-5p, hsa-miR-487a-3p, hsa-miR-6785-5p, hsa-miR-30e-5p, hsa-miR-542-3p, hsa-miR-1249-5p, hsa-miR-1304-5p, hsa-miR-548d-3p,
hsa-miR-550b-2-5p, hsa-miR-6840-3p, hsa-miR-558, hsa-miR-4503, hsa-miR-4537, hsa-miR-6747-3p, hsa-miR-3681-3p, hsa-miR-4525, hsa-miR-6780b-5p, hsa-miR-548c-3p, hsa-miR-218-2-3p, hsa-miR-199b-3p, hsa-miR-3157-5p, hsa-miR-6512-3p, hsa-miR-4422, hsa-miR-6787-3p, hsa-miR-6770-5p, hsa-miR-6797-5p, hsa-miR-548ah-5p, hsa-miR-1915-3p, hsa-miR-3160-3p, hsa-miR-5003-3p, hsa-miR-466, hsa-miR-6838-5p, hsa-miR-4263,
hsa-miR-371a-5p, hsa-miR-6516-5p, hsa-miR-377-5p, hsa-miR-422a, hsa-miR-641, hsa-miR-6507-3p, hsa-miR-3194-5p, hsa-miR-5787, hsa-miR-4696, hsa-miR-193a-3p, hsa-miR-197-3p, hsa-miR-1255a, hsa-miR-1288-5p, hsa-miR-3135b, hsa-miR-1200, hsa-miR-1260b, hsa-miR-3650, hsa-miR-4667-3p, hsa-miR-5589-5p, hsa-miR-4722-5p, hsa-miR-3609, hsa-miR-151a-3p, hsa-miR-31-5p, hsa-miR-665, hsa-miR-222-5p,
hsa-let-7e-5p, hsa-miR-4639-3p, hsa-miR-4735-3p, hsa-miR-526b-5p, hsa-miR-6729-3p, hsa-miR-5588-3p, hsa-miR-6862-3p, hsa-miR-548aj-3p, hsa-miR-511-3p, hsa-miR-21-5p, hsa-miR-450b-5p, hsa-miR-5088-3p, hsa-miR-7160-3p, hsa-let-7a-5p, hsa-miR-1225-3p, hsa-miR-6727-3p, hsa-miR-4728-5p, hsa-miR-6765-5p, hsa-miR-3065-5p, hsa-miR-4797-3p, hsa-let-7d-5p, hsa-miR-6515-3p, hsa-miR-1976, hsa-miR-1224-3p, hsa-miR-502-5p,
hsa-miR-4753-3p, hsa-miR-99a-5p, hsa-miR-7-5p, hsa-miR-211-5p, hsa-miR-6880-5p, hsa-miR-149-3p, hsa-miR-622, hsa-miR-654-5p, hsa-miR-216b-3p, hsa-miR-548ac, hsa-miR-498-5p, hsa-miR-6511b-3p, hsa-miR-4324, hsa-miR-5693, hsa-miR-1207-3p, hsa-miR-3202, hsa-miR-6868-3p, hsa-miR-612, hsa-miR-495-3p, hsa-miR-4474-5p, hsa-miR-4505, hsa-miR-4477a, hsa-miR-3613-3p, hsa-miR-3972, hsa-miR-4271,
hsa-miR-505-5p, hsa-miR-4742-3p, hsa-miR-324-5p, hsa-miR-4778-3p, hsa-miR-4716-3p, hsa-miR-548am-3p, hsa-miR-548aq-3p, hsa-miR-411-5p, hsa-miR-3606-3p, hsa-miR-6829-3p, hsa-miR-339-5p, hsa-miR-4793-3p, hsa-miR-5007-3p, hsa-miR-106b-3p, hsa-miR-4711-5p, hsa-miR-378c, hsa-miR-6744-5p, hsa-miR-7847-3p, hsa-miR-3148, hsa-miR-20a-5p, hsa-miR-216a-5p, hsa-miR-6133, hsa-miR-5011-5p, hsa-miR-4690-5p, hsa-miR-1257,
hsa-miR-1287-5p, hsa-miR-4786-5p, hsa-miR-3667-3p, hsa-miR-6832-3p, hsa-miR-4768-3p, hsa-miR-557, hsa-miR-6893-5p, hsa-miR-342-3p, hsa-miR-6793-3p, hsa-miR-451b, hsa-miR-3652, hsa-miR-15a-5p, hsa-miR-548ae-3p, hsa-miR-892b, hsa-miR-483-5p, hsa-miR-216b-5p, hsa-miR-101-5p, hsa-miR-3689d, hsa-miR-936, hsa-miR-18b-5p, hsa-miR-5694, hsa-miR-525-5p, hsa-miR-7977, hsa-miR-6809-3p, hsa-miR-485-3p,
hsa-miR-4252, hsa-miR-940, hsa-miR-98-5p, hsa-miR-6752-3p, hsa-miR-4286, hsa-miR-6086, hsa-miR-1229-3p, hsa-miR-24-3p, hsa-miR-4468, hsa-miR-6783-5p, hsa-miR-345-5p, hsa-miR-4279, hsa-miR-1278, hsa-miR-3129-5p, hsa-miR-513c-3p, hsa-miR-5582-3p, hsa-miR-193b-5p, hsa-miR-18a-3p, hsa-miR-1303, hsa-miR-1307-3p, hsa-miR-181b-5p, hsa-miR-3911, hsa-miR-4760-5p, hsa-miR-623, hsa-miR-1324,
hsa-miR-8082, hsa-miR-5008-5p, hsa-miR-3154, hsa-miR-106a-5p, hsa-miR-767-5p, hsa-miR-1247-3p, hsa-miR-5006-3p, hsa-miR-6734-3p, hsa-miR-6794-5p, hsa-miR-1182, hsa-miR-4747-5p, hsa-miR-616-5p, hsa-miR-3680-3p, hsa-miR-603, hsa-miR-588, hsa-miR-16-5p, hsa-miR-4733-3p, hsa-miR-3617-5p, hsa-miR-216a-3p, hsa-miR-7846-3p, hsa-miR-1255b-5p, hsa-miR-6715b-3p, hsa-miR-504-3p, hsa-miR-766-5p, hsa-miR-4670-5p,
hsa-miR-508-5p, hsa-miR-1279, hsa-miR-331-3p, hsa-miR-103a-3p, hsa-miR-506-5p, hsa-miR-760, hsa-miR-7160-5p, hsa-miR-892c-5p, hsa-miR-4687-5p, hsa-miR-548h-3p, hsa-miR-128-3p, hsa-miR-223-5p, hsa-miR-4328, hsa-miR-2115-3p, hsa-miR-6504-3p, hsa-miR-148b-3p, hsa-miR-5196-3p, hsa-miR-935, hsa-miR-6134, hsa-miR-5688, hsa-miR-3941, hsa-miR-3158-5p, hsa-miR-29b-1-5p, hsa-miR-6791-3p, hsa-miR-6749-3p,
hsa-miR-186-5p, hsa-miR-4446-5p, hsa-miR-4428, hsa-miR-196a-5p, hsa-miR-204-5p, hsa-miR-6721-5p, hsa-miR-6501-5p, hsa-miR-107, hsa-miR-6764-5p, hsa-miR-6851-5p, hsa-miR-1285-3p, hsa-miR-320a-3p, hsa-miR-6074, hsa-miR-4433a-3p, hsa-miR-323a-3p, hsa-miR-195-5p, hsa-miR-4746-3p, hsa-miR-6794-3p, hsa-miR-4731-5p, hsa-miR-877-3p, hsa-miR-676-5p, hsa-miR-6826-3p, hsa-miR-124-3p, hsa-miR-4423-5p, hsa-let-7b-5p,
hsa-miR-484, hsa-miR-4725-3p, hsa-miR-544b, hsa-miR-4272, hsa-miR-4643, hsa-miR-376a-5p, hsa-miR-371b-5p, hsa-miR-143-5p, hsa-miR-548x-3p, hsa-miR-26b-5p, hsa-miR-208b-3p, hsa-miR-6501-3p, hsa-miR-6807-5p, hsa-miR-3925-3p, hsa-miR-758-5p, hsa-miR-548ah-3p, hsa-miR-7703, hsa-miR-5698, hsa-miR-614, hsa-miR-4781-3p, hsa-miR-4284, hsa-miR-4487, hsa-miR-6127, hsa-miR-6818-3p, hsa-miR-2467-3p,
hsa-miR-18a-5p, hsa-miR-4756-5p, hsa-miR-1276, hsa-miR-6130, hsa-miR-6808-5p, hsa-miR-4739, hsa-miR-4726-3p, hsa-miR-664a-5p, hsa-miR-362-3p, hsa-miR-4264, hsa-miR-892a, hsa-miR-92b-3p, hsa-miR-6778-3p, hsa-miR-4482-3p, hsa-miR-6499-3p, hsa-miR-548z, hsa-miR-6089, hsa-miR-6129, hsa-miR-6849-3p, hsa-miR-100-5p, hsa-miR-221-3p, hsa-miR-324-3p, hsa-miR-4435, hsa-miR-4793-5p, hsa-miR-4521,
hsa-miR-4691-5p, hsa-miR-7978, hsa-miR-6888-5p, hsa-miR-93-3p, hsa-miR-122-5p, hsa-miR-125b-5p, hsa-miR-4327, hsa-miR-7159-3p, hsa-miR-548s, hsa-miR-335-3p, hsa-miR-340-5p, hsa-miR-372-5p, hsa-miR-4267, hsa-miR-3927-5p, hsa-miR-3144-3p, hsa-miR-507, hsa-miR-8073, hsa-miR-6506-5p, hsa-miR-4693-5p, hsa-miR-8064, hsa-miR-6860, hsa-miR-193b-3p, hsa-miR-218-5p, hsa-miR-361-5p, hsa-miR-8061,
hsa-miR-2682-3p, hsa-miR-6883-5p, hsa-miR-4528, hsa-miR-548j-3p, hsa-miR-4755-3p, hsa-miR-149-5p, hsa-miR-122-3p, hsa-miR-6784-3p, hsa-miR-6792-5p, hsa-miR-455-3p, hsa-miR-4776-3p, hsa-miR-6822-3p, hsa-miR-4794, hsa-miR-5700, hsa-miR-4480, hsa-miR-7515, hsa-miR-4430, hsa-miR-15b-5p, hsa-miR-584-5p, hsa-miR-500a-3p, hsa-miR-1202, hsa-miR-3664-5p, hsa-miR-6781-3p, hsa-miR-3187-5p, hsa-miR-1281,
hsa-miR-5685, hsa-miR-6887-3p, hsa-miR-378a-3p, hsa-miR-8485, hsa-miR-5196-5p, hsa-miR-129-5p, hsa-miR-4299, hsa-miR-329-3p, hsa-miR-4722-3p, hsa-miR-92a-3p, hsa-miR-3529-3p, hsa-miR-1226-3p, hsa-miR-5089-5p, hsa-miR-373-5p, hsa-miR-7-2-3p, hsa-miR-1277-5p, hsa-miR-34a-5p, hsa-miR-3116, hsa-miR-5189-5p, hsa-miR-4318, hsa-miR-539-3p, hsa-miR-298, hsa-miR-6835-3p, hsa-miR-941, hsa-miR-619-5p,
hsa-miR-3187-3p, hsa-miR-320b, hsa-miR-154-3p, hsa-miR-6832-5p, hsa-miR-361-3p
